Organism: Homo sapiens
Source: Harmonizome dataset GeneSigDB Published Gene Signatures
Set type: PubMedID
Association: gene-PubMedID associations by PubMedID of publication reporting gene signature
Measurement: association by data aggregation

Genes (106):
- AADAC (arylacetamide deacetylase)
- ACTB (actin beta)
- ADAM10 (ADAM metallopeptidase domain 10)
- ADD1 (adducin 1)
- AFDN (afadin, adherens junction formation factor)
- AJUBA (ajuba LIM protein)
- AKAP1 (A-kinase anchoring protein 1)
- AKAP12 (A-kinase anchoring protein 12)
- AKT1S1 (AKT1 substrate 1)
- AKT2 (AKT serine/threonine kinase 2)
- ALDH6A1 (aldehyde dehydrogenase 6 family member A1)
- AMBP (alpha-1-microglobulin/bikunin precursor)
- ANGPTL2 (angiopoietin like 2)
- BABAM2 (BRISC and BRCA1 A complex member 2)
- BAG6 (BAG cochaperone 6)
- CAP1 (cyclase associated actin cytoskeleton regulatory protein 1)
- CCT6A (chaperonin containing TCP1 subunit 6A)
- CD44 (CD44 molecule (IN blood group))
- CES1 (carboxylesterase 1)
- CHEK2 (checkpoint kinase 2)
- CLDN1 (claudin 1)
- CNDP1 (carnosine dipeptidase 1)
- CSNK1A1 (casein kinase 1 alpha 1)
- CTNNB1 (catenin beta 1)
- CTTN (cortactin)
- DNAJB5 (DnaJ heat shock protein family (Hsp40) member B5)
- DPH1 (diphthamide biosynthesis 1)
- DPT (dermatopontin)
- DUSP1 (dual specificity phosphatase 1)
- DUSP11 (dual specificity phosphatase 11)
- EFNB1 (ephrin B1)
- EMP1 (epithelial membrane protein 1)
- ENDOG (endonuclease G)
- EPAS1 (endothelial PAS domain protein 1)
- FSTL1 (follistatin like 1)
- GHR (growth hormone receptor)
- GHRHR (growth hormone releasing hormone receptor)
- GMFB (glia maturation factor beta)
- GNA12 (G protein subunit alpha 12)
- GNMT (glycine N-methyltransferase)
- H4C14 (H4 clustered histone 14)
- ID1 (inhibitor of DNA binding 1)
- IGFBP4 (insulin like growth factor binding protein 4)
- IQGAP1 (IQ motif containing GTPase activating protein 1)
- ITGA6 (integrin subunit alpha 6)
- KAT14 (lysine acetyltransferase 14)
- KEAP1 (kelch like ECH associated protein 1)
- KIT (KIT proto-oncogene, receptor tyrosine kinase)
- KLF2 (KLF transcription factor 2)
- KRT7 (keratin 7)
- LAMC1 (laminin subunit gamma 1)
- MAPRE1 (microtubule associated protein RP/EB family member 1)
- MCAM (melanoma cell adhesion molecule)
- MDM2 (MDM2 proto-oncogene)
- MEN1 (menin 1)
- MEP1A (meprin A subunit alpha)
- MERTK (MER proto-oncogene, tyrosine kinase)
- MGST1 (microsomal glutathione S-transferase 1)
- MSN (moesin)
- MSRA (methionine sulfoxide reductase A)
- MYH9 (myosin heavy chain 9)
- MYO1B (myosin IB)
- MYO1C (myosin IC)
- NANS (N-acetylneuraminate synthase)
- NAT8B (N-acetyltransferase 8B (putative, gene/pseudogene))
- NEK9 (NIMA related kinase 9)
- NFE2L1 (NFE2 like bZIP transcription factor 1)
- NOTCH2 (notch receptor 2)
- NPHS1 (NPHS1 adhesion molecule, nephrin)
- OCLN (occludin)
- OGA (O-GlcNAcase)
- PARVA (parvin alpha)
- PCDH1 (protocadherin 1)
- PCDHGA9 (protocadherin gamma subfamily A, 9)
- PDCD4 (programmed cell death 4)
- PDGFC (platelet derived growth factor C)
- PEA15 (proliferation and apoptosis adaptor protein 15)
- PFN2 (profilin 2)
- PIK3CB (phosphatidylinositol-4,5-bisphosphate 3-kinase catalytic subunit beta)
- PLAU (plasminogen activator, urokinase)
- PLS3 (plastin 3)
- PODXL (podocalyxin like)
- POLD4 (DNA polymerase delta 4, accessory subunit)
- PPP3R1 (protein phosphatase 3 regulatory subunit B, alpha)
- PTPN12 (protein tyrosine phosphatase non-receptor type 12)
- RBBP6 (RB binding protein 6, ubiquitin ligase)
- RBM3 (RNA binding motif protein 3)
- RGN (regucalcin)
- SELENOP (selenoprotein P)
- SEPTIN2 (septin 2)
- SLC22A1 (solute carrier family 22 member 1)
- SLC22A6 (solute carrier family 22 member 6)
- SMAD1 (SMAD family member 1)
- SMAD3 (SMAD family member 3)
- SMARCA4 (SWI/SNF related BAF chromatin remodeling complex subunit ATPase 4)
- SMO (smoothened, frizzled class receptor)
- SPTBN1 (spectrin beta, non-erythrocytic 1)
- TGFBR2 (transforming growth factor beta receptor 2)
- TIMP3 (TIMP metallopeptidase inhibitor 3)
- TOP1 (DNA topoisomerase I)
- TPM3 (tropomyosin 3)
- TPM4 (tropomyosin 4)
- TSSC4 (tumor suppressing subtransferable candidate 4)
- TXNRD1 (thioredoxin reductase 1)
- VEGFA (vascular endothelial growth factor A)
- VEZF1 (vascular endothelial zinc finger 1)

Set: 17483316-Table2
Study: PMID:17483316
Link: http://genesigdb.org/genesigdb/signaturedetail.jsp?signatureId=17483316-Table2
